Organism: Homo sapiens
Source: Enrichr library PFOCR Pathways 2023
Set type: genes read from a pathway figure of a published paper
Resource: https://pfocr.wikipathways.org/

Genes (9):
ATR CCNE2 CCNG2 CDC34 CDKN2A FANCG RB1 RBBP8 TP53

Gene list: PMC3171365 F2
Study: PMC3171365
